Organism: Escherichia coli K-12
Source: Gene Ontology annotations
Aspect: molecular function
Evidence codes: IDA direct assay

Genes annotated directly (2):
- pphB (phosphoprotein phosphatase 2): enables, IDA PMID:9130712
- pphA (phosphoprotein phosphatase 1): enables, IDA PMID:9130712

GO term: protein tyrosine/serine/threonine phosphatase activity
Catalysis of the reactions: protein serine + H2O = protein serine + phosphate; protein threonine phosphate + H2O = protein threonine + phosphate; and protein tyrosine phosphate + H2O = protein tyrosine + phosphate.
Identifier: GO:0008138
Parent terms: is a phosphoprotein phosphatase activity
